amacrine cell differentiation
Xenopus laevis, Gene Ontology annotations

The process in which a relatively unspecialized cell acquires specialized features of an amacrine cell, an interneuron generated in the inner nuclear layer (INL) of the vertebrate retina. Amacrine cells integrate, modulate, and interpose a temporal domain in the visual message presented to the retinal ganglion cells, with which they synapse in the inner plexiform layer. Amacrine cells lack large axons.

Identifier: GO:0035881
Synonyms: amacrine neuron differentiation
Parent terms: is a central nervous system neuron differentiation; part of neural retina development
Aspect: biological process
Evidence codes: ISS sequence or structural similarity

Genes annotated directly (2):
- foxn4.S (forkhead box N4 S homeolog): acts upstream of or within, ISS
- neurod4.L (neuronal differentiation 4 L homeolog): acts upstream of or within, ISS
